microRNA set: SRF and miRs in Smooth Muscle Differentiation and Proliferation
Species: Homo sapiens
Database: miEAA, miRPathDB WikiPathways mature

microRNAs (15):
hsa-miR-1255a, hsa-miR-145-5p, hsa-miR-29c-3p, hsa-let-7a-5p, hsa-miR-7-5p, hsa-miR-324-3p, hsa-miR-19a-3p, hsa-miR-6781-3p, hsa-miR-1255b-5p, hsa-miR-206, hsa-miR-2682-3p, hsa-miR-135b-5p, hsa-miR-29a-3p, hsa-miR-663a, hsa-miR-3074-5p
